GO term: proline import across plasma membrane
Species: Canis lupus familiaris
Database: Gene Ontology annotations
Description: The directed movement of proline from outside of a cell into the cytoplasmic compartment.
Identifier: GO:1905647
Synonyms: proline import into cell
Parent terms: is a proline transmembrane transport; is a amino acid import across plasma membrane
Child terms with annotated genes: L-proline import across plasma membrane (1)
Aspect: biological process
Evidence codes: IEA electronic annotation

Genes annotated directly (1):
- SLC6A20 (solute carrier family 6 member 20): involved in, IEA
